PMC9528698-NIHMS1835045-supplement-Supp Table 45 11.xlsx-TTN control-Gene TTN
Homo sapiens, Enrichr library Rummagene kinases

Study: PMC9528698
Set type: gene sets mined from supplementary tables of open-access papers
Resource: https://rummagene.com/

Genes (11):
CSGALNACT1 GRB10 NHSL1 CPM ZBTB16 PDK4 GLIS3 OGFRL1 FKBP5 CHPT1 MAN1A1
